Opa1
Mus musculus, miEAA, miRTarBase mature

microRNAs (3):
- mmu-miR-155-5p
- mmu-miR-1906
- mmu-miR-3067-5p
